microRNA set: ether lipid metabolic process (GO:0046485)
Species: Mus musculus
Database: miEAA, GO Annotations indirect mature

microRNAs (18):
- mmu-miR-15a-5p
- mmu-miR-223-3p
- mmu-miR-297b-3p
- mmu-miR-3082-5p
- mmu-miR-3100-3p
- mmu-miR-3105-5p
- mmu-miR-342-3p
- mmu-miR-34b-5p
- mmu-miR-377-3p
- mmu-miR-466a-3p
- mmu-miR-466d-3p
- mmu-miR-466e-3p
- mmu-miR-466n-3p
- mmu-miR-467g
- mmu-miR-542-3p
- mmu-miR-665-3p
- mmu-miR-669f-3p
- mmu-miR-669m-3p
